atypical teratoid rhabdoid tumor
Homo sapiens, Harmonizome dataset DISEASES Text-mining Gene-Disease Association Evidence Scores

A brain cancer that is usually located in the brain, but can occur anywhere in the central nervous system. (Human Disease Ontology, DOID_2129)

Set type: disease
Association: gene-disease associations from automated text-mining of biomedical literature
Measurement: association by text-mining

Genes (91):
- SMARCB1 (SWI/SNF related BAF chromatin remodeling complex subunit B1)
- CLDN6 (claudin 6)
- SMARCA4 (SWI/SNF related BAF chromatin remodeling complex subunit ATPase 4)
- SYP (synaptophysin)
- GFAP (glial fibrillary acidic protein)
- SERPINI1 (serpin family I member 1)
- PID1 (phosphotyrosine interaction domain containing 1)
- UTF1 (undifferentiated embryonic cell transcription factor 1)
- WWC1 (WW and C2 domain containing 1)
- SMARCC1 (SWI/SNF related BAF chromatin remodeling complex subunit C1)
- CERT1 (ceramide transporter 1)
- TCF21 (transcription factor 21)
- SCGN (secretagogin, EF-hand calcium binding protein)
- KIAA1549 (KIAA1549)
- NANOG (Nanog homeobox)
- MYCN (MYCN proto-oncogene, bHLH transcription factor)
- RAD17 (RAD17 checkpoint clamp loader component)
- NF2 (NF2, moesin-ezrin-radixin like (MERLIN) tumor suppressor)
- AURKA (aurora kinase A)
- SOX2 (SRY-box transcription factor 2)
- FABP7 (fatty acid binding protein 7)
- PBRM1 (polybromo 1)
- MIR25 (microRNA 25)
- SPP1 (secreted phosphoprotein 1)
- BCR (BCR activator of RhoGEF and GTPase)
- CD99 (CD99 molecule (Xg blood group))
- MIRLET7B (microRNA let-7b)
- ATG12 (autophagy related 12)
- SUFU (SUFU negative regulator of hedgehog signaling)
- ENO2 (enolase 2)
- PPP1R12A (protein phosphatase 1 regulatory subunit 12A)
- HGFAC (HGF activator)
- IGF1R (insulin like growth factor 1 receptor)
- BMP2K (BMP2 inducible kinase)
- TP53 (tumor protein p53)
- ID4 (inhibitor of DNA binding 4)
- MYOG (myogenin)
- PCCA (propionyl-CoA carboxylase subunit alpha)
- PROM1 (prominin 1)
- HDAC1 (histone deacetylase 1)
- ID3 (inhibitor of DNA binding 3)
- MERTK (MER proto-oncogene, tyrosine kinase)
- CCND1 (cyclin D1)
- BRD4 (bromodomain containing 4)
- OTX2 (orthodenticle homeobox 2)
- EZH2 (enhancer of zeste 2 polycomb repressive complex 2 subunit)
- POU5F1 (POU class 5 homeobox 1)
- SALL4 (spalt like transcription factor 4)
- EWSR1 (EWS RNA binding protein 1)
- POLI (DNA polymerase iota)
- ARID1A (AT-rich interaction domain 1A)
- IDH1 (isocitrate dehydrogenase (NADP(+)) 1)
- ID2 (inhibitor of DNA binding 2)
- INA (internexin neuronal intermediate filament protein alpha)
- MIR221 (microRNA 221)
- TPT1 (tumor protein, translationally-controlled 1)
- ATG7 (autophagy related 7)
- HDAC3 (histone deacetylase 3)
- FCGR1A (Fc gamma receptor Ia)
- AKT1 (AKT serine/threonine kinase 1)
- GLI2 (GLI family zinc finger 2)
- ALPG (alkaline phosphatase, germ cell)
- ALPP (alkaline phosphatase, placental)
- ALPL (alkaline phosphatase, biomineralization associated)
- SOX10 (SRY-box transcription factor 10)
- H4C11 (H4 clustered histone 11)
- H4C9 (H4 clustered histone 9)
- H4C8 (H4 clustered histone 8)
- H4C6 (H4 clustered histone 6)
- H4C5 (H4 clustered histone 5)
- H4C1 (H4 clustered histone 1)
- H4C2 (H4 clustered histone 2)
- H4C15 (H4 clustered histone 15)
- H4C3 (H4 clustered histone 3)
- H4C4 (H4 clustered histone 4)
- H4C12 (H4 clustered histone 12)
- H4C14 (H4 clustered histone 14)
- H4C16 (H4 histone 16)
- H4C13 (H4 clustered histone 13)
- ID1 (inhibitor of DNA binding 1)
- HSP90AA1 (heat shock protein 90 alpha family class A member 1)
- DES (desmin)
- DICER1 (dicer 1, ribonuclease III)
- RHD (Rh blood group D antigen)
- SMO (smoothened, frizzled class receptor)
- DPYSL3 (dihydropyrimidinase like 3)
- HDAC9 (histone deacetylase 9)
- KLF4 (KLF transcription factor 4)
- SMARCA2 (SWI/SNF related BAF chromatin remodeling complex subunit ATPase 2)
- CLDN1 (claudin 1)
- MTOR (mechanistic target of rapamycin kinase)
